# primary autosomal recessive microcephaly 30

Organism: Danio rerio
Source: Alliance of Genome Resources disease annotations
Evidence codes: IEA electronic annotation

A primary autosomal recessive microcephaly that is characterized by small head circumference, poor overall growth, and global developmental delay with variably impaired intellectual development and that has material basis in homozygous or compound heterozygous mutation in the BUB1 gene on chromosome 2q13.

Associated genes (1):
- bub1 (BUB1 mitotic checkpoint serine/threonine kinase): implicated via orthology, IEA based on BUB1 (Hsa)

Identifier: DOID:0051041
Synonyms: MCPH30
Parent terms: is a autosomal recessive primary microcephaly
